Organism: Homo sapiens
Source: Harmonizome dataset GeneRIF Biological Term Annotations
Set type: biological term
Association: gene-biological term associations from literature-supported statements describing functions of genes
Measurement: association by literature curation

Genes (15):
- GAB2 (GRB2 associated binding protein 2)
- TPSAB1 (tryptase alpha/beta 1)
- IL10 (interleukin 10)
- NLRP3 (NLR family pyrin domain containing 3)
- CYSLTR2 (cysteinyl leukotriene receptor 2)
- FCGR1A (Fc gamma receptor Ia)
- KIT (KIT proto-oncogene, receptor tyrosine kinase)
- PECAM1 (platelet and endothelial cell adhesion molecule 1)
- PARK7 (Parkinsonism associated deglycase)
- IL9 (interleukin 9)
- IL33 (interleukin 33)
- ENPP3 (ectonucleotide pyrophosphatase/phosphodiesterase 3)
- IGES (immunoglobulin E concentration, serum)
- STAT3 (signal transducer and activator of transcription 3)
- CERT1 (ceramide transporter 1)

Set: anaphylaxis
